# Blue Nevus

Organism: Rattus norvegicus
Source: Rat Genome Database disease ontology annotations
Evidence codes: ISO sequence orthology

Usually a benign tumor, that commonly presents as a solitary blue nodule with spindled MELANOCYTES covered by smooth SKIN. Several variants have been identified, one variant being malignant. The blue color is caused by large, densely packed melanocytes deep in the DERMIS of the nevus. In CHILDREN, they usually occur on the BUTTOCKS and LUMBOSACRAL REGION and are referred to as cellular blue nevi. Malignant blue nevi are more commonly found on the SCALP.

Genes annotated directly (5):
- Fmo3 (flavin containing dimethylaniline monoxygenase 3): ISO from ClinVar PMID:35853340
- Irf2bpl (interferon regulatory factor 2 binding protein-like): ISO from ClinVar PMID:25741868
- Slc26a3 (solute carrier family 26 member 3): ISO from ClinVar PMID:16199547
- Smpd1 (sphingomyelin phosphodiesterase 1): ISO from ClinVar PMID:15221801
- Usp9x (ubiquitin specific peptidase 9, X-linked): ISO from ClinVar PMID:25741868

Further genes annotated to more specific terms (2):
- Glmn (glomulin, FKBP associated protein)
- Tek (TEK receptor tyrosine kinase)

Identifier: DOID:9001740
Synonyms: Blue Nevi; Cellular Blue Nevi; Cellular Blue Nevus
Parent terms: is a Pigmented Nevus
Child terms with annotated genes: Blue Rubber Bleb Nevus Syndrome (2)
